Organism: Macaca mulatta
Source: Gene Ontology annotations
Aspect: molecular function
Evidence codes: IBA biological aspect of ancestor; IEA electronic annotation

Genes annotated directly (1):
- SLC35A1 (solute carrier family 35 member A1): enables, IEA; IBA

GO term: CMP-N-acetylneuraminate transmembrane transporter activity
Enables the transfer of a CMP-N-acetylneuraminate from one side of a membrane to the other.
Identifier: GO:0005456
Parent terms: is a pyrimidine nucleotide-sugar transmembrane transporter activity
